# TG(16:0/20:1(11Z)/20:2n6)

Organism: Homo sapiens
Source: Harmonizome dataset HMDB Metabolites of Enzymes
Set type: metabolite
Association: protein-metabolite associations by manual literature curation
Measurement: association by literature curation

Genes (34):
APOA1, APOA4, APOA5, APOB, APOC3, APOE, CD36, CEL, CES1, CETP, CPT1A, CPT1B, CPT2, DGAT1, DGAT2, LIPA, LIPC, LIPE, LIPF, LIPG, LPL, MGLL, MOGAT1, MOGAT2, MOGAT3,
MTTP, P4HB, PLB1, PNLIP, PNLIPRP1, PNLIPRP2, PNPLA3, PNPLA4, SLC27A1

Link: http://www.hmdb.ca/metabolites/HMDB44152
